Organism: Homo sapiens
Source: DisGeNET, all sources
Class: Neoplastic Process

Score 0.1 to 0.3 (1):
PTEN

Score below 0.1, mostly text-mined (15):
SMAD4, APC, BMPR1A, TP53, CDKN1A, CDKN3, CDX2, CTNNB1, MT-CO2, MUC5AC, ODC1, PTGS2, DICER1, SLC12A9, MTCO2P12

Disease: Juvenile polyp
UMLS: C0221273
